D-xylulose reductase activity
Canis lupus familiaris, Gene Ontology annotations

Catalysis of the reaction: NAD+ + xylitol = D-xylulose + H+ + NADH.

Identifier: GO:0046526
Synonyms: xylitol dehydrogenase activity
Parent terms: is a oxidoreductase activity, acting on the CH-OH group of donors, NAD or NADP as acceptor; is a hexitol dehydrogenase activity
Aspect: molecular function
Evidence codes: IEA electronic annotation

Genes annotated directly (1):
- SORD (sorbitol dehydrogenase): enables, IEA
